# peroxisome (GO:0005777)

Organism: Caenorhabditis elegans
Source: WormEnrichr library GO Cellular Component AutoRIF
Set type: genes linked to the term through PubMed papers that mention both

Genes (24):
aak-2, acl-7, acs-22, ads-1, ajm-1, alfa-1, daf-2, daf-22, ddo-3, dhs-28, dlg-1, far-1, fard-1, fath-1, hlh-30, hosl-1, maoc-1, mdt-15, nhr-49, oxi-1, prx-10, prx-5, sir-2.1, tub-1
